Organism: Homo sapiens
Source: DisGeNET, all sources
Class: Neoplastic Process

Score below 0.1, mostly text-mined (8):
ALK, DCTN1, EWSR1, MYC, VCL, SQSTM1, CAMTA1, WWTR1

Disease: Cutaneous Fibrous Histiocytoma, Epithelioid Variant
UMLS: C1707544
